Organism: Danio rerio
Source: Alliance of Genome Resources disease annotations
Evidence codes: IEA electronic annotation

Associated genes (1):
- hamp (hepcidin antimicrobial peptide): implicated via orthology, IEA based on HAMP (Hsa), Hamp (Mmu)

Disease: hemochromatosis type 2B
A hemochromatosis type 2 that has material basis in homozygous mutation in the HAMP gene on chromosome 19q13.
Identifier: DOID:0111032
Synonyms: HAMP-RELATED CONDITION; HFE2B
Parent terms: is a hemochromatosis type 2
